GO term: phosphothreonine residue binding
Species: Sus scrofa
Database: Gene Ontology annotations
Description: Binding to a phosphorylated threonine residue within a protein.
Identifier: GO:0050816
Parent terms: is a protein phosphorylated amino acid binding
Aspect: molecular function
Evidence codes: IEA electronic annotation

Genes annotated directly (2):
- NEDD4 (NEDD4 E3 ubiquitin protein ligase): enables, IEA
- FBXW7 (F-box and WD repeat domain containing 7): enables, IEA
